metalloexopeptidase activity
Sus scrofa, Gene Ontology annotations

Catalysis of the hydrolysis of a peptide bond not more than three residues from the N- or C-terminus of a polypeptide chain by a mechanism in which water acts as a nucleophile, one or two metal ions hold the water molecule in place, and charged amino acid side chains are ligands for the metal ions.

Identifier: GO:0008235
Parent terms: is a metallopeptidase activity; is a exopeptidase activity
Child terms with annotated genes: metallocarboxypeptidase activity (26); metalloaminopeptidase activity (21); metallodipeptidase activity (8)
Aspect: molecular function
Evidence codes: IEA electronic annotation

Genes annotated directly: enables, IEA (4):
- ERMP1 (endoplasmic reticulum metallopeptidase 1)
- ERAP1 (endoplasmic reticulum aminopeptidase 1)
- DPP3 (dipeptidyl peptidase 3)
- NUDT16 (nudix hydrolase 16)

Further genes annotated to more specific terms (53):
- ADAM17 (ADAM metallopeptidase domain 17)
- AGBL5 (AGBL carboxypeptidase 5)
- ACE2 (angiotensin converting enzyme 2)
- RNPEPL1 (arginyl aminopeptidase like 1)
- CPA6 (carboxypeptidase A6)
- METAP1 (methionyl aminopeptidase 1)
- CPZ (carboxypeptidase Z)
- CPO (carboxypeptidase O)
- CPN1 (carboxypeptidase N subunit 1)
- CPXM2 (carboxypeptidase X, M14 family member 2)
- CPB2 (carboxypeptidase B2)
- CPD (carboxypeptidase D)
- AGBL2 (AGBL carboxypeptidase 2)
- ACE (angiotensin I converting enzyme)
- A0A287B822
- CNDP1 (carnosine dipeptidase 1)
- CPB1 (carboxypeptidase B1)
- ADAM10 (ADAM metallopeptidase domain 10)
- ENPEP (glutamyl aminopeptidase)
- ERAP2 (endoplasmic reticulum aminopeptidase 2)
- FOLH1B (folate hydrolase 1B)
- XPNPEP1 (X-prolyl aminopeptidase 1)
- A0A5G2RA26
- LOC100513961 (carboxypeptidase A5)
- XPNPEP3 (X-prolyl aminopeptidase 3)
- LAP3 (leucine aminopeptidase 3)
- CPE (carboxypeptidase E)
- PEPD (peptidase D)
- XPNPEP2 (X-prolyl aminopeptidase 2)
- METAP1D (methionyl aminopeptidase type 1D, mitochondrial)
- ANPEP (alanyl aminopeptidase, membrane)
- MMP16 (matrix metallopeptidase 16)
- MMP14 (matrix metallopeptidase 14)
- LTA4H (leukotriene A4 hydrolase)
- METAP2 (methionyl aminopeptidase 2)
- DPEP1 (dipeptidase 1)
- CPA1 (carboxypeptidase A1)
- DPEP2 (dipeptidase 2)
- CPA2 (carboxypeptidase A2)
- VASH1 (vasohibin 1)
- LNPEP (leucyl and cystinyl aminopeptidase)
- DNPEP (aspartyl aminopeptidase)
- AGBL3 (AGBL carboxypeptidase 3)
- CPQ (carboxypeptidase Q)
- CPM (carboxypeptidase M)
- AGBL1 (AGBL carboxypeptidase 1)
- NAALAD2 (N-acetylated alpha-linked acidic dipeptidase 2)
- MATCAP1 (microtubule associated tyrosine carboxypeptidase 1)
- CNDP2 (carnosine dipeptidase 2)
- CPXM1 (carboxypeptidase X, M14 family member 1)
- AGTPBP1 (ATP/GTP binding carboxypeptidase 1)
- TRHDE (thyrotropin releasing hormone degrading enzyme)
- LVRN (laeverin)
